microRNA set: regulation of Arp2/3 complex-mediated actin nucleation (GO:0034315)
Species: Mus musculus
Database: miEAA, GO Annotations indirect mature

microRNAs (26):
mmu-miR-340-5p mmu-miR-30e-5p mmu-miR-466l-5p mmu-miR-466g mmu-miR-3097-3p mmu-miR-466i-5p mmu-miR-466e-5p mmu-miR-466j mmu-miR-466a-5p mmu-miR-466h-5p mmu-miR-124-3p mmu-miR-466k mmu-miR-466m-5p mmu-miR-1187 mmu-miR-544-5p mmu-miR-509-5p mmu-miR-466d-5p mmu-miR-717 mmu-miR-1192 mmu-miR-466n-5p mmu-miR-495-3p mmu-miR-674-5p mmu-miR-669m-5p mmu-miR-26a-5p mmu-miR-466p-5p
mmu-miR-3473d
